Hif1a
Rattus norvegicus, miEAA, miRTarBase mature

microRNAs (2):
rno-miR-206-3p rno-miR-433-3p
